Primary sclerosing cholangitis
Homo sapiens, DisGeNET, curated associations

UMLS: C0566602
Class: Disease or Syndrome

Associated genes (8):
- MST1 (macrophage stimulating 1): score 0.63; CTD, ORPHANET; 1 papers
- ABCB4 (ATP binding cassette subfamily B member 4): score 0.56; CTD; 2 papers
- UBASH3A (ubiquitin associated and SH3 domain containing A): score 0.40; CTD; 1 papers
- TCF4 (transcription factor 4): score 0.32; ORPHANET; 1 papers
- GPR35 (G protein-coupled receptor 35): score 0.31; ORPHANET; 1 papers
- HIF1A (hypoxia inducible factor 1 subunit alpha): score 0.31; CTD; 1 papers
- NOS2 (nitric oxide synthase 2): score 0.31; CTD; 1 papers
- BCL2L11 (BCL2 like 11): score 0.31; CTD; 1 papers
